Organism: Homo sapiens
Source: Enrichr library Rummagene kinases
Set type: gene sets mined from supplementary tables of open-access papers
Resource: https://rummagene.com/

Genes (10):
- CCND1 (cyclin D1)
- CD14 (CD14 molecule)
- GJA1 (gap junction protein alpha 1)
- HSPB1 (heat shock protein family B (small) member 1)
- IGF1 (insulin like growth factor 1)
- IRAK1 (interleukin 1 receptor associated kinase 1)
- MYD88 (MYD88 innate immune signal transduction adaptor)
- PIK3R1 (phosphoinositide-3-kinase regulatory subunit 1)
- PRKCA (protein kinase C alpha)
- TLR4 (toll like receptor 4)

Set: PMC5799303-41598 2018 19627 MOESM2 ESM.xls-98 PI3K-AKT Signaling-ProbeID AKT1
Study: PMC5799303
